Organism: Homo sapiens
Source: UniBind robust binding sites (part 11 of 12)
Method: ChIP-seq peaks with a well-placed motif match, within 1000 bases of a transcription start site; from most of the collection's experiments

Genes with a site, most supported first, continued:
LOC124908011, AC023787.1, LINC02991, AC079612.2, ENSG00000220256, MIR4786, OR6B2, OR6B3, AC124861.1, LOC124906196, AC124862.1, GPR35, ENSG00000276949, AQP12B, ENSG00000274977, AGXT, MAB21L4, TANAR, ENSG00000235861, ANO7, LOC105373973, ENSG00000235351, AC114730.2, RTP5, FAM240C,
ENSG00000237940, LOC285097, C20orf96, SLC52A3, RPS10P5, ENSG00000280162, PDYN, TGM3, TGM6, TMC2, SNORD110, SNORD86, SNORD57, SNORD56, SNORA51, TMEM239, GNRH2, OXT, AVP, UBOX5-AS1, AL139350.1, PRND, PRNT, LINC00658, LOC124904863,
AL121757.2, ENSG00000225640, RNU1-55P, SYNCRIPP1, ENSG00000276385, LAMP5, PAK5, AL354824.1, AL158042.1, ENSG00000271397, AL161938.1, LOC102606466, AL133331.1, MACROD2-AS1, PPIAP17, PCSK2, AL359511.3, AL049646.1, RNU6ATAC34P, SLC24A3, AL136090.1, ENSG00000287430, ENSG00000232675, LOC124904880, ENSG00000243810,
RN7SL690P, RPL24P2, ENSG00000226875, RN7SKP140, ENSG00000258197, ENSG00000289590, NKX2-2, SLC25A6P1, BBLNP1, LINC00261, FOXA2, ENSG00000230400, LOC124904963, THBD, CD93, RNA5SP478, LINC03125, AL390037.1, CST12P, AL109954.2, CST8, AL109954.1, CST13P, ENSG00000204662, CST9,
LOC124904965, ENSG00000286117, CST4, CST1, CSTP2, CST2, CST5, AL110503.1, ENSG00000232200, CST7, ENSG00000225344, AL121772.3, ENSG00000236542, AL391119.1, MIR663A, FRG1CP, ENSG00000291100, LOC110467521, DUX4L33, DUX4L34, ENSG00000282968, ENSG00000282995, FAM242B, LOC110467522, ENSG00000283005,
RNA5SP532, FAM242A, LOC110467523, ENSG00000290901, RNA5SP528, ENSG00000215546, DEFB116, RNU6-384P, AL110115.2, FOXS1, RNA5SP481, CCM2L, MIR1825, LOC101929698, NOL4L-AS1, AL133343.1, C20orf203, ENSG00000175730, BPIFB6, PUDPP3, BPIFB3, BPIFB4, BPIFA2, BPIFA3, AL121901.1,
BPIFB1, BPIFB9P, AL121906.2, RPL31P2, RPS2P1, AL031668.2, AL356299.2, ENSG00000234087, AL109824.1, GGT7, ACSS2, MIR499A, MIR499B, MT1P3, ENSG00000261582, SACK1C, ENSG00000204183, ENSG00000242507, C20orf173, ENSG00000290934, ENSG00000224497, FER1L4, ENSG00000272897, LOC124904972, AL035420.3,
SAMHD1, AL034422.1, NNAT, LINC00489, LOC100287792, TTI1, RPRD1B, TGM2, AL359555.2, BPI, AL359555.1, LBP, AL391095.3, SNORA71C, LOC124904975, ENSG00000213959, RN7SL116P, AL035665.2, RNU2-52P, NEFHP2, PTPRT, PTPRT-DT, ENSG00000233711, L3MBTL1, ENSG00000277611,
SGK2, Z98752.4, IFT52, ENSG00000215467, RN7SL443P, R3HDML, HNF4A, AL117382.2, HNF4A-AS1, MIR3646, ENSG00000226243, ENSG00000283440, CCN5, RIMS4, WFDC5, ENSG00000283142, LOC101929863, PI3, LOC105372630, ENSG00000243995, MATN4, SDC4, TP53TG5, WFDC2, LOC107987282,
SLC12A5-AS1, CD40, MKRN7P, OCSTAMP, SLC2A10, ENSG00000239783, LOC101927377, ENSG00000289329, RNU6-563P, RNU7-173P, ENSG00000215448, ENSG00000234967, AL357558.3, LINC01523, ENSG00000237423, AL121888.1, AL137078.1, RNU7-144P, SNORD12, ENSG00000277967, RN7SL197P, KRT18P4, ENSG00000231265, PELATON, LINC01271,
RN7SL672P, AL133230.1, MIR645, MIR1302-5, ENSG00000230043, AL050404.1, ENSG00000233347, LINC01524, AL121902.1, ENSG00000235415, ENSG00000287886, PFDN4, CBLN4, RNA5SP487, ENSG00000235594, ENSG00000228601, ENSG00000289199, RN7SL170P, AL157414.4, ENSG00000280220, ENSG00000290004, ENSG00000235032, ZBP1, ENSG00000263453, LINC01742,
AL050327.1, LINC01711, STX16, STX16-NPEPL1, AL139349.1, ENSG00000276722, ENSG00000276859, CTSZ, TUBB1, ENSG00000232925, EDN3, AL035250.1, PIEZO1P1, AL389889.2, AL389889.1, SYCP2, ENSG00000176659, MIR646, MIR4533, ENSG00000289577, AL365229.1, BX640515.1, CDH4, CDH4-AS2, CDH4-AS1,
MIR1257, MIR4758, AL499627.2, MIR1-1, BX640514.1, AL450469.1, ENSG00000237687, OGFR-AS1, COL9A3, ENSG00000233838, ENSG00000125514, LINC01056, AL096828.6, AL096828.5, MIR4326, COL20A1, CHRNA4, HELZ2, TNFRSF6B, AL121845.4, ENSG00000229299, ENSG00000231208, MIR941-2, MIR941-4, MIR941-5,
MIR941-1, MIR941-3, UCKL1-AS1, SOX18, IL9RP5, LOC102724023, LOC102724560, RNA5-8SN2, CR392039.4, TEKT4P2, ENSG00000279211, ENSG00000279783, AC018692.1, ENSG00000270533, CR382287.2, ENSG00000275945, AP003900.1, ENSG00000275592, ENSG00000278106, ENSG00000228184, ENSG00000230965, ENSG00000203616, ENSG00000290581, ANKRD20A11P, ENSG00000233442,
RNA5SP488, ENSG00000277572, ABCC13, HSPA13, AP001172.2, ENSG00000278181, RN7SL163P, AL109763.1, ENSG00000233480, MSANTD2P1, D21S2088E, LINC01692, LINC00158, CYYR1, MIR4759, RPL10P1, ENSG00000215317, MAP3K7CL, AF124730.1, GRIK1-AS3, GRIK1, RPL8P2, KRTAP24-1, KRTAP23-1, KRTAP13-1,
KRTAP13-4, KRTAP13-5P, KRTAP19-1, KRTAP19-2, KRTAP11-1, MTRES1P2, ENSG00000230323, MRAP, MRAP-AS1, LINC00945, OLIG1, LOC101928107, AP000290.1, RPS5P3, AP000302.1, MIR6501, KCNE1, CLIC6, LINC00160, LINC01426, ENSG00000234703, RPL23AP3, ENSG00000230212, ENSG00000214889, RPL3P1,
ENSG00000214867, CLDN14, ENSG00000223741, ENSG00000279365, AP000696.2, AP000697.1, ENSG00000215734, TTC3-AS1, RN7SL678P, ENSG00000233213, DSCR10, LOC100288590, AP001434.1, ENSG00000231123, ENSG00000289404, LOC105372802, LOC101928398, ENSG00000237609, ENSG00000235701, ENSG00000276873, METTL21AP1, ENSG00000238141, MIR6508, JCADP1, AF064860.1,
AF064860.2, PCP4, DSCAM, LINC00323, ENSG00000280109, FAM3B, ENSG00000184012, LOC124900472, AP001610.3, AP006748.1, PCSEAT, MIR6814, UMODL1, UMODL1-AS1, TFF3, TFF2, UBASH3A, RSPH1, RSPH1-DT, AP001625.2, LINC01671, PDE9A-AS1, LINC01668, AP001628.2, ERVH48-1,
ENSG00000224100, ENSG00000237864, ENSG00000289546, RNU6-859P, RNU6-1150P, ENSG00000213440, GATD3, DNMT3L, AIRE, TRPM2, ENSG00000230061, LOC124905069, MTND5P1, ENSG00000274225, ENSG00000289857, ENSG00000228709, ENSG00000287088, KRTAP10-1, KRTAP10-5, KRTAP10-6, KRTAP10-8, KRTAP10-10, KRTAP10-11, KRTAP12-4, KRTAP12-2,
IMMTP1, KRTAP12-1, KRTAP12-5P, KRTAP10-12, ENSG00000236382, TSPEAR, AL844908.2, AL844908.1, AP001505.1, AL133499.1, LINC00334, LINC00316, ENSG00000289448, MTCO1P3, BX322559.1, COL18A1-AS2, COL18A1-AS1, AL133493.2, AL133493.1, AL133492.1, AJ011931.1, AJ011931.2, AJ239328.1, AP001476.1, PSMA6P3,
COL6A2, ENSG00000227438, SPATC1L, ENSG00000228404, AP001469.1, AP001469.2, RPL18AP2, ENSG00000283023, ARHGAP42P3, DUXAP8, ENSG00000215270, ENSG00000226160, CCT8L2, AP000547.4, LINC01665, ENSG00000253460, IL9RP6, ENSG00000290931, ENSG00000203416, CECR3, ENSG00000229492, ENSG00000228045, SLC25A18, AC007666.2, AC016026.2,
ENSG00000093100, MIR648, AC016027.3, ARL2BPP10, FAM247B, TMEM191B, PI4KAP1, RIMBP3, SUSD2P2, ENSG00000237517, ENSG00000271275, ENSG00000270393, FAM246C, DGCR11, ENSG00000237347, AC004461.2, ENSG00000231086, GSC2, ENSG00000251940, AC000068.2, UFD1, CDC45, ENSG00000281548, ENSG00000230485, AC000067.1,
AC006547.3, SNORA77B, LINC02891, ENSG00000188280, USP41P, ENSG00000215493, KRT18P5, MED15, ENSG00000290981, ENSG00000229107, ENSG00000235062, ENSG00000284060, AC002472.1, TUBA3GP, ENSG00000284665, FAM247A, ENSG00000229266, ENSG00000290983, ENSG00000232771, AP000553.2, ENSG00000284621, ENSG00000284651, ENSG00000284654, AP000553.8, IGLVI-68,
IGLVV-66, ENSG00000253242, ENSG00000275361, ENSG00000225741, IGLV4-60, IGLVV-58, ENSG00000253126, IGLV11-55, ENSG00000228050, LOC100533679, VPREB1, AC245060.2, IGLV1-51, IGLV9-49, IGLV1-47, IGLV7-46, ENSG00000232603, IGLV1-44, IGLVI-42, IGLV1-41, IGLV1-40, ENSG00000253889, IGLV1-36, ENSG00000226595, IGLV3-32,
ENSG00000253920, ENSG00000253329, ENSG00000253338, ENSG00000253913, IGLV3-25, ENSG00000278667, IGLV2-18, ENSG00000253590, IGLV3-12, ENSG00000231392, IGLV2-11, ENSG00000226477, IGLV3-9, ENSG00000289120, IGLV2-8, MIR650, ENSG00000253963, IGLL5, ENSG00000211674, ENSG00000211676, IGLC2, ENSG00000211678, IGLC3, IGLJ5, IGLC5,
ENSG00000211682, IGLC7, FBXW4P1, RN7SL263P, ENSG00000290449, ENSG00000225413, IGLL1, AP000345.2, ENSG00000278655, ENSG00000211683, ENSG00000244723, RGL4, ENSG00000291299, C22orf15, DERL3, ENSG00000251357, ENSG00000225282, GSTT2B, GSTT4, ENSG00000235689, SUSD2, ENSG00000225098, UPB1, ADORA2A-AS1, AP000355.1,
BCRP3, ENSG00000284233, AP000356.2, ENSG00000224334, ENSG00000224806, LOC124905092, ENSG00000182351, LOC124900481, LHFPL7, AL022323.4, ENSG00000271181, CRYBB3, ENSG00000230637, ENSG00000231466, MYO18B, MIR548J, CRYBB1, ENSG00000278404, ENSG00000277941, ENSG00000236858, AL008638.1, ENSG00000230051, LOC105372980, ENSG00000224027, AL121885.1,
ENSG00000227838, ENSG00000276675, ENSG00000278292, ENSG00000227201, HORMAD2, HORMAD2-AS1, ENSG00000289846, ENSG00000289888, ENSG00000248751, RNF215, SEC14L2, LOC105372990, ENSG00000230137, SEC14L3, LOC107985579, SEC14L4, RPL13AP26, ENSG00000288153, MORC2-AS1, AC005005.3, PLA2G3, LIMK2, ENSG00000233733, RPS18P14, MIR7109,
ENSG00000230866, RN7SL305P, SLC5A1, AP1B1P1, ENSG00000237439, AP1B1P2, Z83839.2, C22orf42, AL008723.2, ENSG00000234626, RFPL3, ENSG00000289873, RFPL3S, LOC339666, IGLCOR22-2, ENSG00000232218, SYN3, Z82173.1, LARGE-AS1, ENSG00000232081, LARGE1-AS1, ACO2P1, ISX, MIR3909, TRMT112P8,
MB, AL049747.1, MRPS16P3, APOL3, APOL4, APOL1, Z82215.1, AL022313.2, AL022313.4, CACNG2, ENSG00000234688, Z80897.2, PVALB, Z82185.1, NCF4, NCF4-AS1, CSF2RB, CSF2RBP1, LL22NC01-81G9.3, ENSG00000287236, ENSG00000201078, ENSG00000231467, IL2RB, C1QTNF6, CYTH4,
LOC100506271, ENSG00000272694, MFNG, AL022315.1, H1-0, GALR3, ENSG00000278948, MIR6820, SOX10, AL031587.2, SLC16A8, AL022322.2, ENSG00000228620, ENSG00000286144, AL021707.4, AL021707.3, AL021707.5, AL021707.1, AL021707.6, APOBEC3A, APOBEC3B, APOBEC3B-AS1, APOBEC3C, ENSG00000284554, APOBEC3F,
APOBEC3G, ENSG00000225720, LOC101927202, APOBEC3H, SNORD83B, SNORD83A, MGAT3-AS1, MIURF, CACNA1I, ENTHD1, TMA7B, SACK1F, ENSG00000231907, ENSG00000289292, ENSG00000230769, JTBP1, ENSG00000235513, CHADL, MIR6889, RNU6-495P, AL008582.1, RNU6ATAC22P, SHISA8, Z99716.1, PHETA2,
SNORD13P1, CYP2D6, ENSG00000227370, AC254562.3, LOC105377203, CYP2D8P, ENSG00000289517, ENSG00000229608, TTLL1-AS1, MPPED1, ENSG00000223843, ENSG00000224856, SHISAL1, Z85994.1, LINC01656, ENSG00000228807, ENSG00000279642, KRT18P23, LINC00207, RPL6P28, LOC101927551, UPK3A, SMC1B, RIBC2, AL021391.1,
BX324167.2, WNT7B, ENSG00000231711, AL121672.1, MIRLET7A3, MIR4763, MIRLET7B, FP325332.1, ENSG00000230634, LINC02925, CERK, ENSG00000278881, LOC339685, LINC01644, LOC124905150, FP325330.2, BX284656.2, BX284656.1, AL008720.1, ENSG00000288540, Z72006.1, Z82249.1, MIR4535, LINC01310, NHIP,
Z82202.2, ENSG00000226142, Z82202.1, LOC124905143, Z97192.1, ENSG00000213279, Z97192.3, MIR3667HG, RN7SKP252, Z98885.3, ENSG00000229409, AL117328.2, CR559946.2, ADM2, KLHDC7B, CPT1B, AC002056.2, LINC01986, RPS8P6, CRB3P1, ENSG00000230398, ENSG00000229241, ENSG00000230182, AC026202.1, AC034187.1,
CAV3, ENSG00000224808, ENSG00000214041, AC022382.2, CAMK1, TADA3, ARPC4, ARPC4-TTLL3, IL17RE, AC022007.1, AC034193.1, GHRLOS, ENSG00000276678, GHRL, ATP2B2, ATP2B2-IT1, ENSG00000224771, LINC00606, SLC6A1, SLC6A1-AS1, ENSG00000288969, CSTBP1, AC022001.3, ENSG00000225275, MARK2P14,
ENSG00000251038, ACTG1P12, TIMP4, ENSG00000290072, TMEM40, KRT18P17, ENSG00000289809, ENSG00000250939, WNT7A, FGD5P1, ENSG00000268279, ENSG00000290044, AC093496.1, RNA5SP124, RNU6-905P, RHBDF1P1, AC090957.1, LINC02011, FGD5, AC027129.1, RN7SL4P, ENSG00000224728, GALNT15, AC090948.2, LINC00690,
DAZL, AC090644.1, AC099753.1, ENSG00000236380, ZNF385D-AS1, ZNF385D-AS2, RNU6-922P, ENSG00000231395, TOP2B, MIR4442, ENSG00000238225, ENSG00000230465, ENSG00000224237, KLHL25P1, THRAP3P1, OSBPL10-AS1, POLE4P1, RPL23AP43, ENSG00000235534, KRT8P18, ENSG00000236165, AC097359.3, ENSG00000288972, PLCD1, DLEC1,
ENSG00000231668, SLC22A14, DLEC1P1, DDTP1, RPL18AP7, ENSG00000231243, MIR6822, LOC105377035, CX3CR1, MOBP, ENTPD3, AC099541.1, RPL36P20, CCK, AC018358.1, KLHL40, HHATL, HHATL-AS1, ENSG00000285539, CCDC13-AS1, MIR138-1, ENSG00000186448, ENSG00000233509, ZNF35, ZNF502,
ZNF501, CLEC3B, CDCP1, SLC6A20, ENSG00000288720, LINC02009, RTP3, AC104304.3, PRSS46P, ENSG00000188086, ENSG00000206549, ENSG00000226074, ENSG00000284672, PRSS42P, MYL3, BOLA2P2, RPS27P30, CAMP, UCN2, TMEM89, MIR4793, ENSG00000285416, MIR191, MIR6890, IHO1,
AMT, ENSG00000244730, CDHR4, ACTL11P, AC105935.2, MST1R, AC105935.1, GNAT1, SLC38A3, MIR5787, U73169.1, ENSG00000232352, ENSG00000235058, RNA5SP131, C3orf18, ENSG00000273356, IQCF6, IQCF5-AS1, GPR62, MIR135A1, ENSG00000242797, DNAH1, SEMA3G, STAB1, ITIH1,
ITIH4, ENSG00000243696, MIR8064, ENSG00000240708, FAM107A, FEZF2, KRT8P35, PSMD6, ENSG00000241572, PRICKLE2-DT, LINC02040, MAGI1-IT1, ENSG00000203647, AC098969.1, ARL6IP5, FRMD4B, ENSG00000240265, SAMMSON, AC112219.2, AC134508.2, LOC124909396, RNU7-19P, PRDX5P1, ENSG00000242741, ENSG00000243674,
OR7E121P, ENSG00000172971, RNU6-386P, RPS12P6, LINC02008, CADM2, PPATP1, LINC00506, HTR1F, LOC105377198, LOC128031834, ENSG00000239614, ENSG00000234629, LINC00879, RPL18AP8, RCC2P5, ENSG00000250562, ENSG00000244153, PDLIM1P4, ADGRG7, SENP7, RPS18P5, ENSG00000289629, ENSG00000239455, CSP2,
AC063944.3, ENSG00000239828, ENSG00000279277, LINC01215, MYH15, MORC1, RNU6-1236P, ENSG00000241257, ENSG00000244561, AC078980.1, ENSG00000244142, NECTIN2P1, RFKP2, CD200, CD200R1P1, CFAP44, ENSG00000241529, ENSG00000241889, ATOSBP1, TIGIT, ZBTB20-AS1, ENSG00000243014, LINC03051, LOC105374058, ENSG00000243276,
TEX55, UPK1B, PLA1A, ENSG00000240471, RFKP3, ENSG00000288662, PTOV1P1, ENSG00000242613, NDUFB4, STXBP5L, RPL7AP11, GOLGB1, ENSG00000288868, ILDR1, CASR, PARP15, PARP14, MIR7110, ENSG00000288806, LOC124906346, CCDC14, ROPN1, 7SK, ENSG00000280042, YTHDF3P1,
ENSG00000242001, ENPP7P4, ALG1L1P, LOC124909425, LOC124909426, AC063919.1, CFAP100, LOC124906280, UROC1, RCC2P4, ENSG00000280053, ENSG00000243016, ENSG00000289641, ENSG00000290035, AC133681.1, PRR20G, ENSG00000282975, MIR7976, KBTBD12, DNAJB8, LINC01565, POU5F1P6, LOC124900558, ENSG00000244065, ENSG00000243022,
ENSG00000290241, AC112484.3, ENSG00000290242, EFCC1, RAB43, ENSG00000241673, MIR6826, ENSG00000248916, RN7SL752P, TRH, OR7E129P, NUDT16L2P, CPNE4, ACP3, BFSP2, TF, SLCO2A1, ENSG00000243832, LINC01210, CLDN18, KRT8P36, ENSG00000286396, ENSG00000242244, LINC01391, FOXL2,
FOXL2NB, PRR23A, PRR23C, ENSG00000178631, ENSG00000201600, DTWD1P1, AC110716.1, RPL31P21, ENSG00000288585, ENSG00000249986, GRK7, ENSG00000244124, ENSG00000279147, RPL8P3, ENSG00000244171, SLC9A9, PLSCR5, ZIC4, LINC02032, ENSG00000242440, ENSG00000243347, TM4SF18-AS1, WDR70P1, ENSG00000282502, ENSG00000239408,
EEF1A1P45, ENSG00000242791, ENSG00000182000, TMEM183BP, LINC01998, SELENOT, ENSG00000242908, ENSG00000239941, LOC124909451, ENSG00000290079, ARHGEF26, ARHGEF26-AS1, LINC01487, ENSG00000239443, AC104472.1, LINC00880, AC104411.1, KRT18P34, LXN, GPR79P, ENSG00000214210, AC124893.1, AC007849.1, ACTRT3, AC078802.1,
KRT18P43, RNU4-38P, KMT5AP3, MIR6828, SLC7A14-AS1, ENSG00000241416, ENSG00000213174, ENSG00000234717, ENSG00000201458, SPATA16, ENSG00000237645, RPL8P4, ACTG1P23, LOC105374235, PIK3CA-DT, MTHFD2P7, ENSG00000241946, ENSG00000241473, FLYWCH1P1, FXR1, DNAJC19, ENSG00000278026, RNA5SP150, LINC01206, PLA2G10P1,
ENSG00000240063, ABCC5-AS1, DVL3, MIR1224, SNORD66, THPO, ENSG00000289500, CHRD, LINC02054, ENSG00000283625, LINC02069, EHHADH, MIR5588, AHSG, ADIPOQ, MASP1, LOC101929130, ENSG00000280270, BCL6-AS1, AC108681.1, FLJ42393, TPRG1, ENSG00000234076, ENSG00000237653, ENSG00000223986,
ENSG00000286624, ENSG00000229155, AC080129.1, LINC02037, AC117469.1, LRRC15, GP5, SDHAP2, AC233280.1, SMBD1P, MUC20, LOC107984010, MIR6829, ENSG00000289747, RNU2-11P, ARL8BP1, SLC51A, RNU6-910P, ENSG00000225240, NAA50P2, NCBP2-AS1, LOC105374308, AC128709.3, AC024560.3, MIR922,
ZNF718, LOC100288172, ENSG00000251188, ENSG00000251689, ZNF732, ABCA11P, PDE6B, ENSG00000272927, AC139887.4, AC139887.1, AC139887.5, AC019103.1, RNF212, AC092535.4, RNF212-DT, ENSG00000215367, SPON2, CTBP1-AS, AC078852.1, NKX1-1, AC147067.1, MIR943, ENSG00000290180, ENSG00000274693, MSANTD1,
HGFAC, ENSG00000286900, LINC02171, ENSG00000250986, OR7E162P, OTOP1, LINC01396, ENSG00000288588, ENSG00000286176, S100P, CFAP184, ENSG00000200867, AC097381.3, GMPSP1, CPZ, LOC101928532, UNC93B8, FAM86MP, AC105916.1, DRD5, RNA5SP155, LOC124900669, ENSG00000246095, AC006296.3, BST1,
FGFBP2, PROM1, ENSG00000242358, ENSG00000248138, ISYNA1P1, SLC34A2, SLIRPP2, TBC1D19, ENSG00000248340, AC068944.1, LINC02506, ENSG00000249766, AC110790.1, ENSG00000248685, RNU6-573P, AC093746.1, RPL21P45, RNU6-32P, ENSG00000224097, ENSG00000180610, KRT18P25, RHOH, RBM47-AS1, ENSG00000287182, PHOX2B-AS1,
DCAF4L1, SLC30A9, LOC105374428, ENSG00000248283, RPS2P21, GABRA2, ENSG00000249330, RNU6-412P, GABRA4, ATP10D, ENSG00000286294, ENSG00000242262, NIPAL1, CNGA1, ZAR1, OCIAD2, RNU6-158P, CWH43, ENSG00000249079, ENSG00000250016, ENSG00000250753, COMMD5P1, PDGFRA, AC021220.2, SPMAP2L,
ENSG00000248590, HOPX, AC108517.2, LINC02271, ENSG00000205682, EXOC5P1, ENSG00000250768, ENSG00000285711, LOC105377261, ENSG00000236562, ENSG00000270257, ENSG00000270228, FTLP10, ENSG00000162840, ENSG00000289942, RNU6-784P, AC009570.1, ENSG00000248641, PPBPP1, PF4V1, CXCL1, PF4, ENSG00000287037, EREG, AREG,
BTC, PARM1, ENSG00000250560, AC107072.1, LOC339966, AC092674.1, ENSG00000249072, NAA11, GK2, LINC00989, LOC100419739, SLC66A2P2, COPS4, PLAG1P1, AC104063.1, RPL3P13, ENSG00000235043, LOC100419572, ENSG00000249973, AC107067.1, LOC105377329, AC004054.1, PDHA2, ENSG00000214904, ENSG00000250496,
ADH5, LOC100507053, ENSG00000250403, DDIT4L, DDIT4L-AS1, BANK1, TACR3, NPNT, ENSG00000278589, KRT19P3, RNF14P2, ENPEP, ENSG00000288692, ENSG00000288691, ENSG00000288685, TUBB8P3, ENSG00000243280, RTEL1P1, NDST4, KRT18P21, ACTN4P1, ENSG00000251463, ENSG00000250344, AC053545.1, BBS12,
ENSG00000224786, LOC124900774, LOC124900775, AC108075.1, AC133530.1, TECRP2, AC104664.1, TMEM248P1, ENSG00000289869, ENSG00000248491, AC093591.2, PLK4, ENSG00000248394, ENSG00000248958, AC096711.2, PES1P1, AC015631.1, LOC107986237, ENSG00000241411, KRT18P54, TARS2P1, ENSG00000249311, AC018680.1, SLC7A11-AS1, ENSG00000248795,
MGARP, LOC124900188, LOC105377451, MGST2, RN7SKP253, ENSG00000290022, MGAT4D, ENSG00000280262, ENSG00000248621, ENSG00000249661, LINC02432, LOC100287014, ENSG00000249741, ENSG00000285783, TTC29, MIR4799, ENSG00000248521, ENSG00000249012, PRSS48, AC097375.1, RN7SL446P, RPS14P6, ENSG00000248208, ENSG00000250609, NDUFB2P1,
LRAT, RBM46, RBM46-AS1, ENSG00000250398, ENSG00000271606, ENSG00000249013, ENSG00000249819, ENSG00000279703, TMEM144, AC098679.1, FSTL5, NPY1R, TKTL2, LOC100288073, MARCHF1, TRIM60P14, ENSG00000221891, ENSG00000248645, NACA3P, TRIM60, TRIM75, PHB1P14, AC080188.1, LINC02275, ENSG00000250082,
LOC124900869, ENSG00000248755, LINC02504, AC074254.1, RN7SL253P, HMGB2, ENSG00000288728, ENSG00000288776, LINC02269, MIR4276, AC092673.1, LINC02509, RPL19P8, RN7SKP13, ENSG00000251433, AC114798.1, WWC2-AS1, FBLP1, ENSG00000283355, ENPP6, ENSG00000227765, LINC02363, ENSG00000289197, MIR4455, ENSG00000279460,
LINC02436, PDLIM3, SORBS2-AS1, AC108472.1, TLR3, RPSAP70, LTO1P1, ENSG00000290316, KLKB1, F11, ENSG00000213332, AC107050.1, ENSG00000250971, ENSG00000250620, TRIML2, FAUP3, TRIML1, RPL7AP27, ENSG00000250523, ENSG00000251619, ENSG00000271307, TUBB7P, RNA5SP175, ENSG00000224807, DUX4L8,
AC021087.4, MIR4456, LOC124900931, AC122719.2, LINC02982, MIR4635, TERLR1, SLC6A18, MTCO2P32, LINC01511, MIR6075, ENSG00000271119, ENSG00000291055, PPP4R2P5, MIR4277, AC112176.1, ENSG00000279222, IRX4, ENSG00000249116, IRX4-DT, ENSG00000275733, AC091891.1, IRX2, ENSG00000186493, ENSG00000289075,
LOC107984098, ENSG00000248118, ENSG00000259603, LOC107986400, LOC105374629, LINC01020, AC010451.1, ENSG00000278913, LINC02145, LOC105374642, AC025756.1, CFAP90, ENSG00000280338, ENSG00000249486, LINC02199, ENSG00000280449, AC012640.1, LINC02212, ENSG00000280017, ENSG00000251196, LINC01194, LOC105374655, LOC100420683, ENSG00000251112, ENSG00000287581,
MARK2P5, LOC391741, FBXL7, AC020980.1, RNA5SP179, RNU6-1003P, LOC646012, ENSG00000201715, LINC02111, H3Y2, H3P17, H3P18, H3P19, ENSG00000250715, AC106744.1, ENSG00000214132, CDH18-AS1, ENSG00000249359, ENSG00000233974, ENSG00000213430, PRDM9, ENSG00000245662, ENSG00000251273, AC106754.1, AC025475.2,
ENSG00000230571, ENSG00000248426, AC008825.1, ENSG00000259786, ENSG00000270495, ENSG00000250984, RNU6-363P, PDZD2, AC022447.6, MIR4279, TMEM183AP2, ENSG00000250672, ENSG00000249360, ENSG00000250914, ENSG00000215156, UGT3A2, ENSG00000251591, SLC1A3-AS1, KRT18P31, OFD1P17, CPLANE1, CPLANE1-AS1, ENSG00000248216, EGFLAM-AS4, INTS6P1,
MROH2B, TCP1P2, AC034222.2, SELENOP, PRELID3BP5, AC008875.3, AC114956.1, AC104119.1, ENSG00000287540, AC008808.2, RPL13AP13, NDUFS4, HSPB3, ENSG00000280159, ENSG00000287367, ENSG00000226810, LOC124900976, ESM1, MIR449C, ENSG00000250853, ENSG00000249410, ANKRD55-AS1, ENSG00000248727, RLIG1P1, ENSG00000250961,
AC106822.1, PGAM1P1, CAB39P1, KRT8P31, GNL3LP1, LINC02057, RPL3P6, LOC643307, RNF180, SHISAL2B, RPS2P23, AC106798.1, LOC124900198, AC093248.1, AC093523.1, ENSG00000213830, ENSG00000215006, OCLN, ENSG00000249149, ENSG00000288883, LINC01332, ENSG00000289639, AC116337.4, RPL27AP5, LOC391798,
ENSG00000251342, ENSG00000251107, ENSG00000250574, ENSG00000277188, ENSG00000278237, RPS2P24, OTP, ENSG00000213763, AC108482.1, ENSG00000250330, ENSG00000213755, CMYA5, ENSG00000238254, THBS4-AS1, KRT18P45, ENSG00000184188, CKMT2, AC010623.1, ENSG00000236447, ENSG00000205464, RPL13AP14, EDIL3, EDIL3-DT, AC114928.1, ENSG00000251066,
AC109492.1, ENSG00000289462, AC114971.1, ENSG00000289184, AC008525.2, ENSG00000250377, ADGRV1, ENSG00000249514, AC074132.1, ENSG00000250049, ENSG00000249776, ENSG00000213730, POU5F2, AC108102.1, LINC01554, PCSK1, LIX1, ENSG00000249761, YTHDF1P1, ENSG00000176183, CTBP2P4, ENSG00000250391, ENSG00000273957, ST8SIA4, ENSG00000289912,
SLCO4C1, SLCO6A1, LOC105379109, USP7P1, ENSG00000272523, ENSG00000289260, PJA2, AC091917.3, KRT18P42, ENSG00000253224, TSLP, ZRSR2P1, TSSK1B, ENSG00000250472, HMGN1P15, LOC105379130, TICAM2, ENSG00000249249, SEMA6A-AS1, LOC124900192, ENSG00000234259, AC114284.1, RPL18P3, FTMT, SNX24,
CEP120, ENSG00000288890, AC113398.2, ENSG00000242814, LINC02240, AC109464.2, RN7SKP117, ENSG00000213630, MARCHF3, AC011416.3, MEGF10, MEGF10-DT, ENSG00000250329, ENSG00000249312, LOC402229, ENSG00000234758, MEIKIN, ACSL6, ACSL6-AS1, IL3, ENSG00000253067, AC063976.1, PDLIM4, IL13, CCNI2,
AC004775.1, ATP6V0E1P1, ENSG00000229738, AC010307.3, ENSG00000250244, ENSG00000250409, ENSG00000280104, RPS13P6, ENSG00000250564, LINC01843, RN7SL541P, AC008406.2, AC008406.1, LINC02900, TIFAB, ENSG00000223539, LOC107986453, AC002428.1, VTRNA2-1, Vault-3, ENSG00000274934, TRPC7-AS1, MIR874, CDC23, RPS27AP18,
SLC23A1, DNAJC18, SMIM33, ENSG00000249689, AC008667.1, PFDN1, SLC4A9, RNU4-14P, ENSG00000283602, DND1, PCDHA3, AC005609.2, PCDHA11, PCDHAC1, PCDHB1-AS1, AC244517.9, ENSG00000272154, PCDHB4, PCDHB16, ENSG00000279068, AC244517.4, AC244517.11, SLC25A2, TAF7, ENSG00000288095,
PCDHGA2, AC005618.3, PCDHGA7, PCDHGA8, PCDHGA9, PCDHGA10, AC005618.2, PCDHGA12, AC008781.3, RN7SL68P, PCDHGC5, FCHSD1, AC005753.2, AC005740.4, RNF14, RPS12P10, FGF1, ARHGAP26, ARHGAP26-AS1, ENSG00000201423, ASS1P10, AC132803.1, RPL35AP17, ENSG00000239602, POU4F3,
STK32A, ENSG00000250343, ENSG00000253865, IL17B, ENSG00000275871, MIR143, ARHGEF37, CDX1, ARSI, ENSG00000286331, NDST1, SYNPO-AS2, RBM22, ZNF300P1, GPX3, PDGFRL2P, LOC100420127, MIR6499, FAT2, LOC105378231, NMUR2, MFAP3, FAM114A2, RN7SL655P, KIF4B,
PPP1R2B, HAVCR2, MED7, ENSG00000253798, ENSG00000290601, LOC345471, AC025437.5, LINC01847, ZBED8, ENSG00000254186, ENSG00000250114, CCNG1, RPS15P6, LINC01947, LOC101927908, AC008708.1, ENSG00000253660, RPL10P9, ENSG00000254042, MIR218-2, AC011389.2, MIR585, DOCK2, FOXI1, ENSG00000288615,
KCNMB1, KCNIP1-OT1, KCNIP1-AS1, ENSG00000253213, LOC105377724, SMIM23, ENSG00000253218, ENSG00000253445, ENSG00000288737, AC008429.3, RPL26L1, RPL26L1-AS1, ENSG00000253785, ENSG00000253439, LOC107986482, C5orf47, LINC01411, ENSG00000213376, ENSG00000251670, MIR4634, AC113346.1, NIFKP2, ARL2BPP6, ENSG00000270839, RN7SKP148,
HRH2, AC139491.3, ENSG00000289731, ENSG00000290935, CEP192P1, RN7SL684P, MIR4281, SNCB, EIF4E1B, AC113391.1, RPL21P60, ENSG00000270706, SLC34A1, PFN3, F12, AC139795.2, FAM153A, ENSG00000249109, ENSG00000170089, LOC728554, AC106795.3, AC106795.2, PROP1, FAM153CP, RPL19P9,
NAXEP1, ENSG00000253698, RN7SL646P, AC008659.1, ENSG00000285978, ENSG00000213328, GRM6, LOC100288803, AC109479.3, LOC107986494, AC136628.1, AC136628.4, ENSG00000290043, RUFY1-AS1, ENSG00000228259, LTC4S, MIR1229, ENSG00000285865, AC034213.1, LOC102725231, SCGB3A1, FLT4, LOC100420514, RPL13P10, FOXO1B,
OR2V1, ENSG00000247049, ENSG00000233937, IRF4, AL512308.1, HUS1B, AL357054.4, AL357054.3, ENSG00000287293, LINC01622, AL033381.1, ENSG00000289842, FOXQ1, FOXF2, MIR6720, ENSG00000218027, ENSG00000280916, AL359852.2, NQO2, NQO2-AS1, ENSG00000232654, RNA5SP201, ENSG00000270477, RPS25P7, FAM217A,
TEX56P, DDERMMAL, RNA5SP202, AL034376.2, KU-MEL-3, TFB2MP1, AL136307.1, ENSG00000215057, AL162719.1, ENSG00000218868, LY86, ENSG00000279368, LOC105374901, ENSG00000288860, DSP-AS1, ENSG00000219294, AL358777.1, RNA5SP203, GCM2, ENSG00000235051, LINC02530, ENSG00000206702, LOC100130357, AL022396.1, 5S_rRNA,
ENSG00000232947, ENSG00000274212, MIR4639, ENSG00000218073, ENSG00000289863, STMND1, ENSG00000289097, DDX18P3, ENSG00000283408, AL022726.1, ENSG00000287483, ENSG00000289981, ENSG00000225832, RNU6-150P, AL512380.1, BOLA2P3, NGRNP4, HDGFL1, LOC100129616, ENSG00000290589, DCDC2, KAAG1, AL031775.1, ENSG00000262400, ENSG00000217805,
ENSG00000219681, SCGN, ENSG00000290217, ENSG00000217408, H2BC2P, H2AC2P, SLC17A3, ENSG00000242387, ENSG00000224447, H1-1, H3C2, H2AC4, H3C3, HFE, ENSG00000291336, H2BC7, H3C5P, H3C7, H3C8, HCG11, ENSG00000271071, PRSS16, ZNF184, AL021918.5, CD83P1

Transcription factor: MYCN (MYCN proto-oncogene, bHLH transcription factor)
